# hsa-miR-3657

Organism: Homo sapiens
Source: DIANA-TarBase v9

Targets supported by HITS-CLIP (25):
ACTB AUTS2 CRIM1 CTNNA2 DMRTA2 EDF1 EEA1 ENSG00000282218 ENSG00000288591 HSP90AB1 JPT1 LTA4H LYSET MNT PLCL1 RBBP4 RNF152 SKIL SMAD2 TBC1D22B TBC1D30 TDP2 TRIM26 UBR4 ZMIZ1

Targets supported by qCLASH (1):
CAV1
